Organism: Mus musculus (genes given as human orthologs)
Source: Harmonizome dataset MPO Gene-Phenotype Associations
Set type: phenotype
Association: gene-phenotype associations from phenotyping studies of knockout mice
Measurement: association by various assays depending on phenotype

Genes (37):
- PIGN (phosphatidylinositol glycan anchor biosynthesis class N)
- HSPA5 (heat shock protein family A (Hsp70) member 5)
- LIAS (lipoic acid synthetase)
- CYCS (cytochrome c, somatic)
- HHEX (hematopoietically expressed homeobox)
- TMEM67 (transmembrane protein 67)
- KIF20B (kinesin family member 20B)
- AXIN1 (axin 1)
- CCNF (cyclin F)
- HSD17B7 (hydroxysteroid 17-beta dehydrogenase 7)
- DYNC2LI1 (dynein cytoplasmic 2 light intermediate chain 1)
- MTOR (mechanistic target of rapamycin kinase)
- AKAP13 (A-kinase anchoring protein 13)
- CRIPTO (cripto, EGF-CFC family member)
- ARID1A (AT-rich interaction domain 1A)
- STEEP1 (STING1 ER exit protein 1)
- ARNT (aryl hydrocarbon receptor nuclear translocator)
- LRP6 (LDL receptor related protein 6)
- LHX2 (LIM homeobox 2)
- DKK1 (dickkopf Wnt signaling pathway inhibitor 1)
- PDPK1 (3-phosphoinositide dependent protein kinase 1)
- CNBP (CCHC-type zinc finger nucleic acid binding protein)
- PAK1IP1 (PAK1 interacting protein 1)
- CSNK2A1 (casein kinase 2 alpha 1)
- HESX1 (HESX homeobox 1)
- SETD2 (SET domain containing 2, histone lysine methyltransferase)
- TCF7L1 (transcription factor 7 like 1)
- ERF (ETS2 repressor factor)
- CTNNB1 (catenin beta 1)
- FOXG1 (forkhead box G1)
- MBOAT7 (membrane bound acylglycerophosphatidylinositol O-acyltransferase MBOAT7)
- NR2E1 (nuclear receptor subfamily 2 group E member 1)
- SIX3 (SIX homeobox 3)
- XPNPEP1 (X-prolyl aminopeptidase 1)
- PHGDH (phosphoglycerate dehydrogenase)
- OTX2 (orthodenticle homeobox 2)
- TULP3 (TUB like protein 3)

Gene set: decreased forebrain size
size reduction or truncation of the anterior of the three primary divisions of the developing chordate brain or the corresponding part of the adult brain (in vertebrates, includes especially the cerebral hemispheres, the thalamus, and the hypothalamus and especially in higher vertebrates is the main control center for sensory and associative information processing, visceral functions, and voluntary motor functions) (Mammalian Phenotype Ontology, MP_0012138)
Link: http://www.informatics.jax.org/searches/Phat.cgi?id=MP:0012138
